Organism: Homo sapiens
Source: Rat Genome Database Pathway Ontology annotations
Evidence codes: EXP inferred from experiment

Genes annotated directly: EXP from SMPDB (16):
- ABCC2 (ATP binding cassette subfamily C member 2)
- ABCB1 (ATP binding cassette subfamily B member 1)
- UGT2B7 (UDP glucuronosyltransferase family 2 member B7)
- ABCG2 (ATP binding cassette subfamily G member 2 (JR blood group))
- UGT1A7 (UDP glucuronosyltransferase family 1 member A7)
- SLCO1B3 (solute carrier organic anion transporter family member 1B3)
- UGT1A9 (UDP glucuronosyltransferase family 1 member A9)
- CYP2C8 (cytochrome P450 family 2 subfamily C member 8)
- CES2 (carboxylesterase 2)
- CES1 (carboxylesterase 1)
- IMPDH2 (inosine monophosphate dehydrogenase 2)
- UGT1A8 (UDP glucuronosyltransferase family 1 member A8)
- CYP3A4 (cytochrome P450 family 3 subfamily A member 4)
- SLCO1B1 (solute carrier organic anion transporter family member 1B1)
- IMPDH1 (inosine monophosphate dehydrogenase 1)
- CYP3A5 (cytochrome P450 family 3 subfamily A member 5)

Pathway: mycophenolic acid pharmacokinetics pathway
The pathway of processing - absorption, distribution, metabolism or elimination - of mycophenolic acid. Genetic variations can result in changes in the availability of the drug.
Identifier: PW:0002508
Parent terms: is a mycophenolic acid drug pathway
